Disease: hyperekplexia 2
Species: Homo sapiens
Database: Alliance of Genome Resources disease annotations
Description: A hyperekplexia that has material basis in compound heterozygous or homozygous mutation in the GLRB gene on chromosome 4q32.
Identifier: DOID:0060697
Synonyms: GLRB-RELATED CONDITION; HKPX2
Parent terms: is a autosomal recessive disease; is a hyperekplexia
Evidence codes: IAGP association of genotype and phenotype; IEA electronic annotation

Associated genes (1):
- GLRB (glycine receptor beta): implicated via orthology, IEA based on Glrb (Mmu) | implicated, IAGP
